17377591-Table2
Homo sapiens, Harmonizome dataset GeneSigDB Published Gene Signatures

Study: PMID:17377591
Link: http://genesigdb.org/genesigdb/signaturedetail.jsp?signatureId=17377591-Table2
Set type: PubMedID
Association: gene-PubMedID associations by PubMedID of publication reporting gene signature
Measurement: association by data aggregation

Genes (7):
- FUT8 (fucosyltransferase 8)
- LAT2 (linker for activation of T cells family member 2)
- MYB (MYB proto-oncogene, transcription factor)
- NFE2 (nuclear factor, erythroid 2)
- DACT1 (dishevelled binding antagonist of beta catenin 1)
- CSF2RBP1 (CSF2RB pseudogene 1)
- PLAC8 (placenta associated 8)
